# apical ectoplasmic specialization

Organism: Homo sapiens
Source: Gene Ontology annotations
Aspect: cellular component
Evidence codes: IEA electronic annotation

Testis-specific junction between mature spermatids and Sertoli cells at the luminal end of the Sertoli cell.

Genes annotated directly (1):
- ASB17 (ankyrin repeat and SOCS box containing 17): is active in, IEA

Identifier: GO:0061831
Synonyms: apical ES
Parent terms: is a cell-cell junction
